GO term: pericentric heterochromatin
Species: Mus musculus
Database: Gene Ontology annotations
Description: Heterochromatin that is located adjacent to the CENP-A rich centromere 'central core' and characterized by methylated H3 histone at lysine 9 (H3K9me2/H3K9me3).
Identifier: GO:0005721
Synonyms: centric heterochromatin; centromeric heterochromatin
Parent terms: is a heterochromatin; part of chromosome, centromeric region
Aspect: cellular component
Evidence codes: IBA biological aspect of ancestor; IDA direct assay; IEA electronic annotation; ISO sequence orthology; ISS sequence or structural similarity

Genes annotated directly (35):
- Ncapd3 (non-SMC condensin II complex, subunit D3): located in, ISO
- Kdm4a (lysine (K)-specific demethylase 4A): located in, IDA PMID:16738407; IEA
- Smarca5 (SNF2 related chromatin remodeling ATPase 5): located in, IDA PMID:11980720; IDA PMID:12434153; ISO
- Lrwd1 (leucine-rich repeats and WD repeat domain containing 1): located in, ISS; IEA; ISO
- Zfp618 (zinc finger protein 618): located in, ISO
- Cenpa (centromere protein A): located in, IDA PMID:15242786
- Cfdp1 (craniofacial development protein 1): located in, IDA PMID:38630655
- Suv39h1 (suppressor of variegation 3-9 1): is active in, ISS; IEA; ISO
- Chrac1 (chromatin accessibility complex 1): located in, IDA PMID:12434153
- Cenpb (centromere protein B): located in, IDA PMID:15242786
- Zfp512b (zinc finger protein 512B): located in, IDA PMID:38961301; IEA
- Cbx1 (chromobox 1): is active in, IBA; ISO | located in, IDA PMID:11980720; IEA
- Zfp512 (zinc finger protein 512): located in, IDA PMID:38961301; IEA
- H2al2a (H2A histone family member L2A): located in, IDA PMID:17261847; IEA
- Cenpc1 (centromere protein C1): located in, IDA PMID:15242786; ISS; IEA; ISO
- Esco2 (establishment of sister chromatid cohesion N-acetyltransferase 2): located in, IDA (existence starts and ends during S phase) PMID:22101327
- Atrx (ATRX, chromatin remodeler): is active in, IBA | located in, IDA PMID:15242786; IDA (existence overlaps mitotic interphase) PMID:20110566; IDA PMID:26159997
- Dnmt1 (DNA methyltransferase 1): located in, IDA PMID:17576694
- Ikzf1 (IKAROS family zinc finger 1): located in, IDA PMID:15767674; ISO
- Baz1b (bromodomain adjacent to zinc finger domain, 1B): located in, IDA PMID:11980720
- Incenp (inner centromere protein): located in, ISS; ISO
- Sirt6 (sirtuin 6): is active in, IEA; ISO
- Suv39h2 (suppressor of variegation 3-9 2): is active in, ISS; ISO
- Snai1 (snail family zinc finger 1): located in, IDA PMID:24239292; IEA; ISO
- Kdm4c (lysine (K)-specific demethylase 4C): located in, IDA PMID:16738407; IEA
- Cbx5 (chromobox 5): is active in, IBA | located in, IDA PMID:20110566; IEA
- Hells (helicase, lymphoid specific): is active in, IBA | located in, IDA PMID:14612388; IEA; ISO
- Baz1a (bromodomain adjacent to zinc finger domain 1A): located in, IDA PMID:12434153; IEA; ISO
- Cbx3 (chromobox 3): is active in, IBA | located in, IDA PMID:16287503; IEA
- Ezh2 (enhancer of zeste 2 polycomb repressive complex 2 subunit): located in, IDA PMID:27892467
- G2e3 (G2/M-phase specific E3 ubiquitin ligase): is active in, ISS; IEA; ISO
- Kdm4d (lysine (K)-specific demethylase 4D): located in, IDA PMID:16738407; IEA
- Pole3 (polymerase (DNA directed), epsilon 3 (p17 subunit)): located in, IDA PMID:12434153
- Kdm4b (lysine (K)-specific demethylase 4B): located in, IDA PMID:16738407; IEA
- H2al1a (H2A histone family member L1A): located in, IDA PMID:17261847; IEA

Genes annotated directly: located in, IEA; ISO (4):
- Kmt5c (lysine methyltransferase 5C)
- Macroh2a1 (macroH2A.1 histone)
- Uhrf2 (ubiquitin-like, containing PHD and RING finger domains 2)
- Flywch1 (FLYWCH-type zinc finger 1)

Genes annotated directly: located in, IEA (7):
H2al1b H2al1m H2al1o H2al1j H2al1k H2al1e H2al1n

Complexes and other annotated entities (3):
- ACF chromatin remodeling complex: located in, IDA PMID:12434153
- CHRAC chromatin remodeling complex: located in, IDA PMID:12434153
- WICH chromatin remodelling complex: located in, IDA PMID:11980720
